PMC8627048-12938 2021 959 MOESM8 ESM.xlsx-TandemUTR-HIPK1 HIPK1
Homo sapiens, Enrichr library Rummagene kinases

Study: PMC8627048
Set type: gene sets mined from supplementary tables of open-access papers
Resource: https://rummagene.com/

Genes (200):
ACOX1, ACP1, AGK, AHI1, ALDH5A1, ARMCX3, ARNT2, ATP6AP2, AURKA, BORA, C1QB, CCDC97, CD276, CD34, CD36, CD86, CDKN2AIP, CDX2, CFAP410, CHGB, CHL1, CHMP4B, CHMP4BP1, COG2, COPS2,
CSRNP1, CXCR5, CYB5R1, CYB5R4, CYTIP, DAPP1, DENND4C, DHCR24, DHFR, DHFR2, DHX15, DNALI1, DPH2, DSTYK, DTD2, DUSP4, ECHS1, EEPD1, EIF2A, EIF4A1, EIF4EBP2, EPB41L1, ERF, ERG28, EVI2B,
FAM220A, FAM220BP, FBXO8, FERMT1, FHIP2A, FIP1L1, FMR1, FOXN2, GET4, GTF2E2, GTF3C2, HBS1L, HDAC1, HDAC4, HECA, HNRNPUL1, HPRT1, ICAM1, IL16, ITGAM, ITGB5, ITM2A, ITPR3, KCMF1, KIF11,
KIF24, KLHDC10, LANCL1, LIPA, LRG1, LRP10, LRP11, LRRC1, MAP1LC3B, MAP1LC3B2, MAP2K6, MBNL3, METTL9, MINDY3, MINPP1, MLYCD, MOCS3, MRPS17, MTMR3, MTSS2, MXD3, MYCL, MYCLP1, NADK, NAIF1,
NIPSNAP2, NME4, NNT, NOTCH1, NR5A2, NT5C2, NUP133, NXN, NXT2, OSTC, OVOL1, PAM, PAQR4, PDCD10, PDE5A, PDGFRA, PEX6, PIP4K2C, PLEKHA3, PLEKHG3, PLEKHM1, POLD3, POLR2C, PPHLN1, PPM1F,
PPP2R2A, PPP3R1, PRDX3, PRKAR2B, PRKRIP1, PRPF19, PSENEN, PSMD8, PTK2, RAB11FIP1, RAB24, RAB5IF, RAD50, RELCH, REXO4, RHBDD1, RIMS3, RNF214, RNF38, SEC14L2, SECISBP2L, SGSM3, SH3KBP1, SLC16A9, SLC19A1,
SLC33A1, SLC39A11, SMAP1, SNAP23, SNRNP25, SON, SREBF2, SUFU, SUN1, SUPT5H, TAF12, TARS3, TBP, TCAIM, TCTN3, TGFA, THSD4, TM2D3, TMEM106C, TMEM119, TMEM158, TMEM184B, TMEM254, TMTC1, TNFAIP1,
TNKS2, TOR4A, TRIM33, TXNDC12, TYMS, UBAP2, UBE2W, UBOX5, UBP1, UCHL5, UXS1, VPS33A, WBP4, WDCP, WDR3, WDR89, WFS1, XBP1, YARS1, ZBTB44, ZNF318, ZNF496, ZNF518A, ZNF639, ZNF770
